# negative regulation of tumor necrosis factor production (GO:0032720)

Organism: Homo sapiens
Source: miEAA, GO Annotations mature

microRNAs (18):
hsa-miR-181a-5p, hsa-miR-140-5p, hsa-miR-132-3p, hsa-miR-101-3p, hsa-miR-195-5p, hsa-miR-130a-3p, hsa-miR-488-3p, hsa-miR-185-5p, hsa-miR-920, hsa-miR-132-5p, hsa-miR-149-3p, hsa-miR-105-5p, hsa-miR-149-5p, hsa-miR-708-5p, hsa-miR-6869-5p, hsa-miR-125b-5p, hsa-miR-204-5p, hsa-miR-98-5p
